# ubiquitin protein ligase binding (GO:0031625)

Organism: Caenorhabditis elegans
Source: WormEnrichr library GO Molecular Function AutoRIF
Set type: genes linked to the term through PubMed papers that mention both

Genes (101):
abi-1, ari-1.1, bath-42, blmp-1, brc-1, brd-1, bub-1, C25G6.3, cand-1, cdc-48.1, cdc-48.2, ced-1, ced-10, ced-3, cki-1, cul-1, cul-2, cul-3, cul-4, daf-12, daf-16, daf-2, ddb-1, dkf-1, dlk-1,
dre-1, ebax-1, egl-9, emb-1, epg-7, fbxb-3, fcd-2, fem-1, fem-3, fog-2, fsn-1, ftn-1, fzy-1, gei-17, gld-1, glo-4, glr-1, gsk-3, gsp-3, hecd-1, hlh-30, hsp-90, ina-1, ins-18, klp-19,
let-363, lgg-1, lig-4, lin-12, lin-18, lin-23, lin-29, lin-35, lin-45, mbk-2, mec-2, mei-1, mei-2, mel-26, mpk-1, ned-8, ogt-1, pat-4, pdr-1, pha-1, pha-4, rab-5, rad-51, rfl-1, rfs-1,
ric-3, rle-1, rnf-1, rnf-113, rpm-1, sao-1, sel-10, sir-2.1, skn-1, skp-1, skpt-1, skr-1, sli-1, smo-1, sun-1, sup-35, sup-36, sup-37, tbx-2, ubc-18, ubc-9, unc-5, unc-52, unc-97, wdr-23,
wwp-1
